microRNA set: Pgp
Species: Mus musculus
Database: miEAA, miRTarBase mature

microRNAs (2):
- mmu-miR-743b-3p
- mmu-miR-743a-3p
